Organism: Homo sapiens
Source: Rat Genome Database disease ontology annotations
Evidence codes: EXP inferred from experiment; IAGP association of genotype and phenotype; ISS sequence or structural similarity

Genes annotated directly (6):
- DMPK (DM1 protein kinase): EXP from CTD PMID:24039817
- NKX2-5 (NK2 homeobox 5): EXP from CTD PMID:18084293
- MBNL1 (muscleblind like splicing regulator 1): ISS from MouseDO
- CNBP (CCHC-type zinc finger nucleic acid binding protein): EXP from CTD
- SCN4A (sodium voltage-gated channel alpha subunit 4): EXP from CTD; IAGP from ClinVar PMID:10682917
- STAU1 (staufen double-stranded RNA binding protein 1): EXP from CTD PMID:27030674

Further genes annotated to more specific terms (7):
LDB3, PITX2, GH-LCR, CLCN1, MYH7, HMGN2, RBFOX2

Disease: myotonic disease
A muscular dystrophy that is characterized by progressive muscle wasting and weakness.
Identifier: DOID:450
Synonyms: myotonic disorder; myotonic disorders; myotonic myopathies; myotonic myopathy
Parent terms: is a muscular disease; is a muscular dystrophy
Child terms with annotated genes: myotonic dystrophy type 2 (1); paramyotonia congenita of Von Eulenburg (2); myotonic dystrophy type 1 (5); myotonia congenita (4)
